Organism: Canis lupus familiaris
Source: Gene Ontology annotations
Aspect: molecular function
Evidence codes: IBA biological aspect of ancestor; IEA electronic annotation

Genes annotated directly (2):
- HIRIP3 (HIRA interacting protein 3): enables, IEA
- SUPT16H (SPT16 homolog, facilitates chromatin remodeling subunit): contributes to, IBA | enables, IEA

GO term: H2A-H2B histone complex chaperone activity
A histone chaperone that carries a H2A-H2B histone complex.
Identifier: GO:0000511
Synonyms: H2A-H2B histone carrier activity
Parent terms: is a histone chaperone activity
